# Schistocytosis

Organism: Homo sapiens
Source: Human Phenotype Ontology gene annotations

The presence of an abnormal number of fragmented red blood cells (schistocytes) in the blood.

Genes with this phenotype in their diseases (14):
- TRNT1 (tRNA nucleotidyl transferase 1): congenital sideroblastic anemia-B-cell immunodeficiency-periodic fever-developmental delay syndrome (OMIM:616084)
- CDAN1 (codanin 1): anemia, congenital dyserythropoietic, type 1a (OMIM:224120, 1/1)
- SLC4A1 (solute carrier family 4 member 1 (Diego blood group)): Dehydrated hereditary stomatocytosis (ORPHA:3202, frequent)
- ADAMTS13 (ADAM metallopeptidase with thrombospondin type 1 motif 13): congenital thrombotic thrombocytopenic purpura (OMIM:274150)
- CAD (carbamoyl-phosphate synthetase 2, aspartate transcarbamylase, and dihydroorotase): developmental and epileptic encephalopathy, 50 (OMIM:616457, 1/1)
- HMOX1 (heme oxygenase 1): Heme oxygenase-1 deficiency (ORPHA:562509, occasional)
- PIEZO1 (piezo type mechanosensitive ion channel component 1 (Er blood group)): Dehydrated hereditary stomatocytosis (ORPHA:3202, frequent)
- KLF1 (KLF transcription factor 1): anemia, congenital dyserythropoietic, type IVa (OMIM:613673, 1/1)
- KCNN4 (potassium calcium-activated channel subfamily N member 4): Dehydrated hereditary stomatocytosis (ORPHA:3202, frequent)
- CFHR1 (complement factor H related 1): hemolytic uremic syndrome, atypical, susceptibility to, 1 (OMIM:235400)
- SLC19A1 (solute carrier family 19 member 1): megaloblastic anemia, folate-responsive (OMIM:601775, 1/1)
- CFH (complement factor H): hemolytic uremic syndrome, atypical, susceptibility to, 1 (OMIM:235400)
- C1GALT1C1 (C1GALT1 specific chaperone 1): hemolytic uremic syndrome, atypical, 8, with rhizomelic short stature (OMIM:301110, 2/2)
- CFHR3 (complement factor H related 3): hemolytic uremic syndrome, atypical, susceptibility to, 1 (OMIM:235400)

Identifier: HP:0001981
Synonyms: Schistocytes
Parent terms: is a Poikilocytosis
